# TAF1

Organism: Homo sapiens
Source: Enrichr library PPI Hub Proteins
Set type: proteins that physically interact with the named protein or belong to its complex
Resource: http://amp.pharm.mssm.edu/X2K

Genes (138):
MERTK, CREB1, TOA2, CDC14A, TAF4B, SUB1, DNM1L, SIN3A, ALL1, TBP, ENG, TAF7L, ABF2, EWSR1, RSC6, LIG4, BRMS1, GFI1B, TAF9, EDAR, CCND1, PABPC1, CLPB, GTF2B, TAF13,
TAF10, RPLP0, RBL1, SMARCA2, BDF2, GRIM, SPT15, RUVBL1, STH1, MDM2, IFRD1, APOBEC3G, ASF1A, RPL7A, RSC4, PC4, TAF15, TAF5, MED4, RELA, SIN4, GZMK, NPL6, HTZ1, KAT2B,
ISW1, RPS3, GINS4, TAF3, RSC8, MCM3, RPL4A, CCNA2, MSX1, ABCC8, MYO1, RUVBL2, ISW2, KEM1, TAF4, HTB1, SYX16, RPL30, PRKG1, ADA2, MSN4, MNN4, RANBP2, CSNK2A1, FOS,
GTF2F1, RSC30, PDCD11, NUP133, RSC9, TBPL1, E2, TAF7, MAX, RBL2, RPS10B, APC, HAP1, FUN19, URA2, RPS0A, TRIM21, SSB1, HTA2, TIF31, HMGB1, HSF1, RSC2, POLO, RB1,
GTF2A1, TP53, TAF1, TAF2, TAF6, FBL, CD40LG, MCM6, UBTF, H3-4, HEM13, TRAF3IP2, TEAD2, RPL27A, RSC3, TIM, TAF14, WAS, SPI, BAX, TAF12, TAF11, TAF8, EDF1, JUN,
REB1, ASF1B, MLH1, DCLRE1A, TBF1, BDF1, RPL5, PUM3, NET1, HTB2, GTF2E1, RO60, PAX6
